Organism: Homo sapiens
Source: ChEA3 tissue library, hematopoietic
Content: genes co-expressed with the factor in samples of this tissue

Co-expressed genes (300):
IRX2-DT, SLC2A12, TRNP1, DCN, PPIC, SIX2, COL1A1, MRGPRF, LUM, ITGB5, CCN1, HOXD8, HOXC10, ADAMTS5, FN1, TPM2, SIX6, NNMT, HRCT1, CRYAB, COL1A2, FSTL1, SPARC, PDLIM4, HSPB2-C11orf52,
STEAP1, FGF14, PRSS23, IGFBP7, LTBP2, IGFBP6, FOXD1, MYL9, SGCD, EFEMP2, ERRFI1, COL16A1, CAV1, SERPINE2, ADIRF, COPZ2, FLG, HTRA1, LURAP1L, MXRA8, CLMP, EXT1, LIFR, ITGA11, TREH,
KRTAP1-5, SLC1A1, PCDH18, LAMC1, NECTIN3, CCDC80, EFEMP1, PCOLCE, CAVIN3, MYL1, PIP, TSPAN1, SERPINA3, RPS6KA2, RP11-132A1.6, VASN, EHF, WNT5B, PRRX2, TWIST2, GNG12, SYT7, FBN1, FNDC4, ITGBL1,
NTM, THBS2, ATP5F1AP2, FGF7, ANTXR1, LPAR1, LOXL1, ANKRD30A, NF1P7, TGFB2, FIBIN, AMOTL2, VEGFC, CA12, STC2, GPC1, GLIS2, CTHRC1, ADAMTS1, FJX1, SERTAD4, POU2AF2, FKBP10, GRIN3B, CAVIN1,
C11orf87, THY1, TMEFF2, CLDN8, DSTN, CDH11, PERP, PARVA, SNX7, C1R, CD248, GPX8, CCN2, WLS, LRIG3, ANXA2, SOX9, CASKIN1, DKK3, LOX, NIBAN2, PRRX1, PLPPR1, DIP2C, ISLR,
HOXC9, TMEM171, CCN4, CTC-260F20.3, POSTN, RCN3, SEPTIN10, DDR2, CHPF, PRELID3BP8, ATP8A2P1, MRC2, FOXA1, CALD1, SMARCA1, SERPINE1, COL3A1, SULF1, SPOCK1, COL6A1, DDTL, IGFBP3, MMP2, FAT1, HPCA,
SCARA3, DPP4, RP11-468E2.2, PCSK7, TBX15, STX19, KCNK15, COL5A2, GAS6, CTD-2207O23.10, SLC26A4, OR51C1, IL26, RGMB, NT5E, SLIT2, CDC42EP5, ADRA1B, SPATA18, KCNMA1, LRRC69, FAP, FHL2, PAMR1, BGN,
MFAP5, SFRP4, MEDAG, FZD8, B3GNT9, NQO1, COL5A1, PPP1R3C, PCDHA13, ABI3BP, FST, KITLG, FOXC2, PDGFRB, OSMR, EPB41L1, RNASEK-C17orf49, SERPINH1, KLK4, CBARP, CPNE4, RP11-1J11.1, AR, KIAA1217, COL12A1,
LIMS2, ZNF3, KIF1C, OLFML3, IFITM10, TRAM2, CEP170B, TPBG, MEOX2, CD151, NBL1, ADAM12, SEMA3D, ZCCHC24, UACA, MYO1B, PTX3, TMEM54, KDELR2, SH3PXD2B, SEMA3C, TIMP2, KCNK2, DSP, ARMCX2,
ALDH3B2, PMEPA1, GS1-304P7.2, AC007064.22, CEMIP, LARP6, PCDHGA12, LOXL2, WWTR1, RAB23, ATP6V1C2, RPL17-C18orf32, WNT5A, MFGE8, COL6A3, HOXC11, SDC2, TGFBI, C11orf96, IRS1, CADM1, PLPP3, TMEM47, EHD2, SLC4A4,
MMP14, TNS2, ITGB1, UGDH, SBSN, MYBPC1, ALDH1A3, CYB5R3, PERM1, LRP1, FZD2, PHLDA2, PCGF2, PABPC5, LMO7, ANGPTL2, MB, CCND1, TBX18, GPR39, ARSJ, PCBP4, TSPAN4, AC073109.2, DCBLD2,
PLXNA1, KRT34, PDGFRA, ALDH1L2, IER5L, CLDN11, STEAP2, RP11-588D3.1, FBXL7, EPS8, CLIC4, C5orf46, CD276, PENK, RAPH1, TERT, KIRREL1, RPS17P8, CAMSAP2, MYOF, LAMA4, NPNT, PCDHGA4, SNAI2, ALCAM

Transcription factor: SIX1 (SIX homeobox 1)
